endomesoderm
Homo sapiens, Harmonizome dataset TISSUES Text-mining Tissue Protein Expression Evidence Scores

An embryonic blastomere or cell layer not yet differentiated into mesoderm and endoderm but destined to give rise to both. (BRENDA Tissue and Enzyme Source Ontology, BTO_0003953)

Set type: tissue
Association: protein-tissue associations from automated text-mining of biomedical literature
Measurement: association by text-mining

Genes (201):
FOXH1, OTX2, SOX17, CHRD, MIXL1, SMAD2, NCLN, GBX1, BMP4, MNX1, SIX3, GDF1, FOXA2, ACVR1B, QRSL1, GATA4, OTX1, TGFB1, OSR1, HNF4A, NODAL, FGF8, ACVR1C, SHH, TBX6,
NANOG, SPPL3, DKK1, CER1, HESX1, HSD11B2, LEFTY2, PKDCC, FOXN2, FGF3, PBXIP1, WNT6, EOMES, SPPL2B, WNT3A, NOTCH1, AEBP2, DUSP4, IFT172, NOG, ADAR, WTAP, SOX3, GATA5, ANKRD6,
FGF4, DZIP1, TRIM33, CSRP1, ISL1, MAB21L1, LHX1, FZD1, WNT11, CDC42SE1, ISM1, DACT2, METRN, TLE2, FRZB, TSR1, UNCX, WNT3, NCSTN, FGF1, ALX1, FOXB1, H1-4, NOVA1, HOXD1,
APLN, GBX2, MECOM, NKD1, NKD2, KLF10, GATA6, PDGFRA, DACT1, POU2F3, SOX1, TBX15, CHRDL1, VAX1, FOXD3, FOXE3, CDH1, WNT9A, SIX2, ERCC3, LHX5, WNT1, POMP, CREB3L1, BMP2,
GDF3, CDH2, GPC4, TAF1L, H1-3, HAND2, LEFTY1, ZEB2, PAX2, TBX5, HOXB9, BMPER, ABL2, FOXP2, RORB, CBX3, HES4, H1-2, FN1, LSM4, SIAH2, HOXB6, SPRY4, SUFU, FOXI1,
ZFP36L1, PITX2, KDM6A, KDM6B, HHIP, FGFR4, ZIC3, APH1A, WNT9B, PRDM1, FOXM1, PTCH2, HMGB3, JUP, NKX2-1, MESP1, CNBP, TBX18, VSX1, ZIC2, SFRP5, HHEX, KDR, TAF1, PAX8,
HOXA3, PAX1, RARG, GMNN, SKI, POU3F2, LEF1, DVL2, GAMT, ZIC1, ARAF, GATM, SOX2, GLIS2, DLX1, DLX3, BOC, FGF10, HM13, SALL1, PCDH8, EPHA3, NKX6-2, AMHR2, TBX2,
EMX1, HOXA1, TAPBP, CRYGS, TBR1, PAX9, HOXB7, TCF12, TBX3, EN2, KLF4, MEF2A, PCSK6, SLC40A1, EMX2, SFRP2, PAX4, ADAMTS5, PAX6, BMP1, HOXB4, TOB1, HEY1, FST, EXT1,
ROCK1P1
